# integrator complex

Organism: Homo sapiens
Source: miEAA, miRPathDB GO Cellular component mature

microRNAs (5):
- hsa-let-7a-5p
- hsa-let-7b-5p
- hsa-miR-1203
- hsa-miR-155-5p
- hsa-miR-604
